Organism: Homo sapiens
Source: DisGeNET, all sources
Class: Finding

Score 0.1 to 0.3 (39):
ANG, ANXA11, CFAP410, CCNF, DAO, DCTN1, EPHA4, ERBB4, FUS, GLE1, HNRNPA1, NEFH, NEK1, PFN1, PON1, PON2, PON3, PRPH, ATXN2, SOD1, VCP, TAF15, SQSTM1, VAPB, MATR3,
FIG4, OPTN, PPARGC1A, DKK1, UNC13A, TARDBP, CHMP2B, TBK1, UBQLN2, TREM2, GLT8D1, COA8, C9orf72, CHCHD10

Disease: Fatigable weakness of swallowing muscles
UMLS: C4022588
